Organism: Macaca mulatta
Source: Gene Ontology annotations
Aspect: biological process
Evidence codes: IBA biological aspect of ancestor; IEA electronic annotation

Genes annotated directly (5):
- SOD1 (superoxide dismutase 1): involved in, IEA
- NEFL (neurofilament light chain): involved in, IEA
- PAFAH1B1 (platelet activating factor acetylhydrolase 1b regulatory subunit 1): involved in, IBA
- DYNC1H1 (dynein cytoplasmic 1 heavy chain 1): involved in, IBA
- TMEM108 (transmembrane protein 108): involved in, IBA; IEA

Further genes annotated to more specific terms (6):
- DLG2 (discs large MAGUK scaffold protein 2)
- KIF1A (kinesin family member 1A)
- ACTR10 (actin related protein 10)
- MAP1A (microtubule associated protein 1A)
- KIF1C (kinesin family member 1C)
- KIF1B (kinesin family member 1B)

GO term: retrograde axonal transport
The directed movement of organelles or molecules along microtubules from the cell periphery toward the cell body in nerve cell axons.
Identifier: GO:0008090
Synonyms: retrograde axon cargo transport
Parent terms: is a axonal transport
Child terms with annotated genes: retrograde axonal transport of mitochondrion (1); retrograde axonal protein transport (2); retrograde neuronal dense core vesicle transport (3)
